# RNA folding

Organism: Aspergillus nidulans FGSC A4
Source: Gene Ontology annotations
Aspect: biological process
Evidence codes: IDA direct assay; IEA electronic annotation

The process of assisting in the covalent and noncovalent assembly of single or multimeric RNAs into the correct tertiary structure.

Genes annotated directly (2):
- ANID_20006 (LAGLIDADG endonuclease): acts upstream of or within, IDA PMID:11991637; IDA PMID:17164477
- loc1 (protein loc1): involved in, IEA

Identifier: GO:0034337
Parent terms: is a cellular process
